cytoskeleton organization (GO:0007010)
Caenorhabditis elegans, WormEnrichr library GO Biological Process GeneRIF Predicted zscore

Set type: genes predicted for the term from their co-expression with genes already linked to it

Genes (200):
sel-2, unc-51, Y75B8A.6, igcm-1, ptp-3, hbl-1, F07C6.4, gogo-1, syg-2, F47G4.4, frm-7, cdh-9, zfp-1, lst-6, rig-1, pqn-15, lim-8, epi-1, H11E01.3, frm-3, apa-2, madd-2, eps-8, wdfy-3, crb-1,
plx-2, F25F8.1, F10G8.8, snrp-200, R09E10.5, rbc-1, egl-19, unc-40, rpm-1, Y50D7A.8, grdn-1, unc-34, aat-3, shn-1, mig-38, gldi-9, unc-53, csk-1, W03G11.4, col-99, unc-33, gei-4, ncam-1, ttyh-1, ptr-25,
set-16, max-1, toe-4, fmil-1, lin-59, egl-27, K09F5.6, toca-1, fln-2, sup-37, lam-1, gck-4, attf-3, dip-2, ten-1, hda-4, unc-16, ddr-1, par-1, Y54G2A.26, sup-26, F26A10.2, let-2, plx-1, scd-1,
mrck-1, ZK287.1, syg-1, lin-17, B0198.3, tol-1, fmi-1, let-711, bris-1, lrp-2, F43B10.1, cdh-5, rga-2, che-3, let-526, mel-11, hecd-1, D2005.6, sax-3, hum-4, hpo-11, C11E4.6, ldb-1, egl-46, chd-3,
sam-10, dex-1, nhl-2, gap-2, chd-7, sma-9, lin-14, sec-16A.2, ebax-1, nab-1, cst-2, jmjd-3.1, F39C12.1, C06B8.7, cdh-4, dys-1, jac-1, coh-1, myrf-2, unc-116, zfh-2, lam-2, F54C8.6, alg-1, gei-8,
hlb-1, tag-278, ajm-1, cnt-2, vab-10, unc-73, mig-10, ptp-1, cdh-1, egl-30, rrc-1, rin-1, unc-70, ttx-1, tln-1, gpb-1, unc-44, emb-9, lrk-1, deb-1, ddr-2, Y64G10A.7, atf-2, clec-78, frm-5.1,
dlg-1, aex-3, tub-2, afd-1, mig-6, unc-68, spc-1, dnbp-1, vps-50, elks-1, Y39G10AR.11, Y43F8C.3, zag-1, rga-9, dpy-21, vab-1, nlr-1, B0353.1, src-1, T28D6.4, pqn-41, slo-1, F53B3.3, ephx-1, magi-1,
wdr-62, set-19, col-76, osg-1, cbp-1, dep-1, F46H5.4, lrch-1, ssl-1, cdh-3, rbc-2, zoo-1, pis-1, chts-1, pqn-87, mab-20, sax-7, bug-1, ama-1, syd-2, exc-7, cam-1, R04E5.8, cfi-1, sma-1
